Factor: OGT (O-linked N-acetylglucosamine (GlcNAc) transferase)
Species: Homo sapiens
Database: ChIP-Atlas target genes
Method: ChIP-seq peaks within 1 kb of the transcription start site, averaged over public experiments; at most 1,000 genes are listed

Genes ranked by mean peak score (1000):
UCKL1, FOSB, AP2S1, ZNF225, DESI2, CDC20B, CALCOCO1, IFRD2, CHMP4B, CALR3, C19orf44, ATG16L2, STAU1, CXXC1, TCEA2, BTRC, ORMDL3, PAFAH2, PANK4, GPBP1, ZNF230, BOD1, FBXO48, APLF, TMEM115,
ZNF585A, UNK, ZNF223, ZNF155, ZNF226, EGR4, PRCC, ZNF224, RCOR3, NTAN1, TNFAIP1, IFT20, WDR87, SIPA1L3, C1orf159, TMTC3, CEP290, ZNF337, MMACHC, CCDC163, AP2M1, RELB, ST3GAL2, ZSCAN22, DDX23,
JOSD2, FEM1A, PHF13, NFKB2, RANGAP1, CNIH4, MICOS13, HSD11B1L, CRTC2, PPP1R12B, ZNF420, PPRC1, UBQLN4, LAMTOR2, PHF12, ZNF444, TMEM59, SLC4A2, CDK5, PANK3, UBR2, CTU1, MED11, PPP1R12C, TSC2,
NTHL1, MAP4K2, USP48, ZNF567, ZNF221, MRPL24, CCDC174, SIRT2, NFKBIB, SNX27, TSNAXIP1, RANBP10, UBAC1, TRAPPC3, ZFYVE28, CFAP99, SKIDA1, PHB1, PNKD, AAMP, ECH1, TTC33, GSPT1, SYMPK, FOXA3,
ZNF527, BIRC5, PA2G4, ZNF565, ZNF146, KMT2B, CTDP1, MTMR14, LARS1, SLC35B4, FBXO46, INTS9, HMBOX1, ZNF283, ZNF227, FAM222A, ERO1B, KBTBD6, EGR3, FBXL19, ZNF45, MAD2L1BP, GTPBP2, MTRNR2L8, WBP2,
MYADM, ZNF749, TTC13, TMEM160, ZNF286A, CLP1, SYNGR4, TMEM102, NUDCD1, CLEC16A, GALM, CAPN15, IPO13, BANP, MVB12A, CCDC124, ZNF233, ZNF284, SCNM1, LYSMD1, C1orf174, GTF2H4, TSNAX, FOXO3B, DNAJC18,
CLPB, SUFU, ACTR1A, ZNF112, TRABD, DFFA, COX7C, RPGRIP1L, FTO, FOSL1, RIC8B, RABAC1, L3MBTL2, CCDC150, ZNF331, SNX17, EIF2B4, PSMD2, ITPKC, COQ8B, CNOT4, LEMD2, ZFYVE19, DNAJC17, THOC3,
SCAF1, AURKAIP1, MPI, PLPP4, BUB3, LETM1, TBX6, ZNF235, GPANK1, CSNK2B, PLEKHA1, INPP5B, OSCAR, NDUFA3, VRK1, ZNF260, NDUFS2, DUS3L, SH2D6, ZNF605, RPS6KB2, ZCCHC8, TMEM43, CHCHD4, ABCF2,
SLC25A19, KBTBD7, NOP14, GRK4, SMARCAL1, PRKAB2, CHD1L, RAB29, WNK1, CD83, DSTYK, BUB1B, HEXIM2, ENOX2, ZNF37A, NMT1, DCAKD, GID4, ATPAF2, PHF1, ZFYVE1, ZNF573, PDZD2, RAB7A, RAB5C,
LTA4H, ZNF354A, DNM1L, ZFP14, WRNIP1, PIGU, ZNF554, RETSAT, HSP90B1, ZC3H11A, ATP5PO, WDFY2, VIPAS39, ATG4C, AHSA1, SMPD3, PHF23, VPS35L, STK25, WDPCP, MDH1, C12orf43, ZNF850, RALGAPA2, ZBTB7A,
ZNF133, DYNC1H1, UQCC4, PNPLA6, ZNF169, MXI1, KRABD3, CSRNP2, MTRNR2L2, RACGAP1, SLC68A1, PEMT, MAX, DEDD, FBXW11, WDTC1, GPR137, FAM185A, SKP2, LMBRD2, DDX47, MYL6B, ZNF546, NCLN, THOC6,
HCFC1R1, ENTREP3, ATP11C, ZNF234, PRKN, PACRG, SYT5, ZNF343, ABI1, ZNF571, ZNF540, MED15, MTR, UBA52, ZNF383, TRAK2, STRADB, TRMT1L, SWT1, RPIA, ZNF585B, NFXL1, MEA1, KLHDC3, SLC38A9,
SERTAD3, HIRIP3, SEL1L, SNAPC3, CDK8, ZNF566, ZNF181, RBL1, LRWD1, ALKBH4, MARS1, ARHGAP9, ZMAT5, UQCR10, AKIRIN2, VCPIP1, C8orf44-SGK3, ACLY, CLK3, TFEB, PGM2L1, PRPF4, CDC26, SMUG1, GRWD1,
TIAL1, HLA-A, CCDC146, SDCCAG8, CEP170, DYNC1I2, ZNF529, ZNF189, MRPL50, USP31, SPDYE14, SPDYE10, RPP21, THYN1, ACAD8, PDE6D, COPS7B, CCDC117, PPP1R13L, POLR1G, EIF3CL, EIF3C, GSK3A, TMEM214, ASXL1,
PRKCSH, ODAD3, PSMC4, BAX, FAM193A, COA3, CNTD1, RBBP9, ZNF829, ZNF568, ZNF790, FASTKD1, ATP13A2, MAP3K10, HTRA2, PRIM1, ZNF599, PEX26, POLR2J3, BLOC1S5, USP35, KCTD21, DNAJC28, SCAMP4, ADAT3,
PRPSAP1, TSSC4, CCDC77, RPS26, ITPR1, LLGL1, AHCYL2, UBE2N, ESPL1, ZNF862, ADSS2, GPC1, R3HCC1L, MEX3A, LMNA, STRN, MFN2, DGAT1, NUDT13, VPS50, HEPACAM2, ZNF140, SIRT4, KAT7, TMEM127,
CIAO1, IRF1, NAPB, CNOT1, GATB, ZNF277, DOCK4, CEP162, RNASEH2C, RAB30, RPP40, PROSER3, MED27, SERBP1, UBL7, DPF1, CMPK1, NPRL2, CYB561D2, MGRN1, SZRD1, FIS1, UFD1, CDC45, ZNF32,
PRAF2, THRAP3, GFUS, ZNFX1, EIF2S2, C7orf25, TOR1A, UCK1, INVS, ERP44, MITF, TMEM94, BCORL1, NUP153, SETMAR, RAB1B, KANSL1, SF3B5, SCAMP3, UBE2V1, PSMD8, ZNF446, MTRF1, TBC1D17, SPEF1,
AKT1S1, BABAM1, RIDA, POP1, TMEM101, PSMD11, TFPT, PRPF31, DYM, ZNF56P, DCTN2, FAM168A, DCAF1, ZNF268, CASTOR2, METTL26, ZNF530, CNPY2, COMMD9, KPTN, INO80B, VKORC1, RTEL1, LRGUK, CMAS,
ZSCAN20, SYT3, ZNF25, TIMM13, PRR14, DTX2, XPOT, SF3B2, ZNF180, TMEM245, TMEM147, TOP3A, SMCR8, CA11, PES1, HIKESHI, GPKOW, ZNF879, ZNF624, TSACC, CCT3, CAMLG, CARS1, C19orf53, ZNF350,
CUEDC2, LMNB2, NKIRAS1, STK32C, LRRC27, ABLIM2, DERL1, LUC7L, CCP110, ZNF211, TCOF1, CIAO2A, ILF3, WASHC4, AMMECR1L, LOC100289561, CEP128, ZNF26, POLR2E, ZNF570, ZNF569, DAXX, KIF3C, AIRIM, RDH14,
SHPK, CTNS, FOSL2, FBXO38, DENND1A, VEZT, POLK, NUDT12, FGD6, CERT1, CALCOCO2, FTL, WRAP53, TP53, XPO6, ZFR, TNFAIP3, SUGP1, MAU2, DIMT1, ING3, C19orf81, DYNC2LI1, CEP350, ZBTB11,
RPL18A, RPL15, MARCHF5, CPEB3, TMED5, CCDC18, LSM10, SEC11C, AFG1L, PAK2, ACP6, SREBF2, PRKD3, SOX6, RPS13, PCM1, C11orf58, CDCA8, CSDE1, ZNF345, ATXN7L2, BRD3, MBD6, ZNF302, HNRNPU,
ZNF222, TM9SF4, SPECC1, MTM1, LCORL, PLAA, IFT74, CLDND1, ZSWIM9, LIG1, SKIC2, NELFE, CTF1, ZFP37, NOS3, TMEM208, FBXL9P, TMEM69, GPBP1L1, ZNF274, SSR2, SMIM13, ZNF584, NUTF2, CENPT,
LIN37, TRIM23, TRAPPC13, SHLD3, NCOA3, TIMM22, SESN1, FAM193B, CEP57L1, SNX16, ZNF2, PTBP1, HACE1, ITCH, EIF1B, EXOC6B, IFTAP, TMEM109, TOR2A, BOLA1, SLC38A7, MEN1, LRPAP1, KIF13B, AP5S1,
ARMH3, ARPP19, LGMN, TJAP1, MAF1, CTIF, ZSCAN18, PELI1, STMN1, ZNRD2, ASPHD2, ZNF200, DNAAF3, DNAJA3, NELFA, RPL23A, CLINT1, ZNF416, CPEB4, RAB8B, ZNF451, SLC37A3, RAB3C, CIC, VAMP7,
CRK, ZFP28, PAF1, AHDC1, NUTM2E, SRF, KSR1, ADAM22, NUMA1, LRTOMT, IFRD1, ELOC, PPP2R5B, ITSN1, CRYZL1, EMSY, GPCPD1, CDK5RAP2, AHCY, BHLHE40, ZNF583, SLC27A4, ZNF875, FBXO9, ZNF697,
DAZAP1, HSCB, CHEK2, ING4, MAMSTR, ZDHHC14, RALBP1, NR1H3, HSPH1, ACP2, PHACTR4, ZW10, GPT2, CCDC28A, ABCC5, UQCRH, LRRC41, TOGARAM1, KLHL28, NUP205, TERF2, BICD2, WIZ, SRSF2, MFSD11,
UBE2Q1, ATP6V1F, TMEM150A, B3GALNT2, GLO1, WBP1L, SESN2, PRRG2, NOSIP, EXO1, DPH2, ACBD5, CC2D1A, BRME1, CCDC90B, ZSCAN5A, SAP30, DPYSL5, CHCHD6, FHIT, VAPA, MORF4L1, STRIP1, ZNF500, RRM1,
RLIG1, UBE2H, TBL3, UFSP2, ZNF419, PRMT6, ZSWIM8, PELI3, LHPP, RAB1A, ELP6, TPGS1, IZUMO1, ZNF304, QTRT2, CCDC191, HBP1, TRPC4AP, JARID2, RCAN1, PHLPP1, WAPL, LMAN2, SRCAP, LOC730183,
MON1A, FCSK, UBXN8, ARHGAP19, ZNF615, GNG4, FTSJ1, ZNF449, MADD, ESCO2, SPAST, RPS19, CFL1, GPR108, FYCO1, CRADD, SNX3, ZNF417, TBC1D23, NR4A1, NDUFV1, TRUB1, TUFM, SH2B1, ZNF471,
ZNF354B, TIMM21, FBXO15, N4BP2L2, CWC22, OTUD4, TCP11L1, ADO, ZNF358, SUCLG1, FSD1, EXOC4, ZNF484, IQGAP3, MACROD1, ZNF688, DNAJB12, MED24, IGSF9, GPD1L, ZNF772, NCDN, KIAA0319L, CBLL1, DDX49,
COPE, PSMC3, JTB, PTOV1, ZNF649, ATP5MF-PTCD1, ATP5MF, WASF1, CDC40, TBC1D2B, SASS6, METTL3, ZNF628, RPL8, HSPA13, HDAC8, BET1, CCDC126, POMT2, POGLUT2, GSTZ1, BIVM, MYORG, VPS16, PCED1A,
PACC1, APH1A, SMIM30, SLX1B, SLX1A, BOLA2B, BOLA2, ADAT1, WDR46, PFDN6, NFKBIL1, ATP6V1G2, SDF4, B3GALT6, UTP11, ZNF17, ZNF773, IMP4, VMA22, ZNF8, EHMT2, C2, ZNF549, MRPS26, UBALD1,
SLC35A1, NEDD8-MDP1, NEDD8, GMPR2, KAT2A, NOP16, HIGD2A, PSMD10, ATG4A, UBE2D1, UBXN4, SLMAP, ZFP90, NPL, DARS2, CENPL, RPS27, GTF2I, TMED9, ZNF473, VRK3, KCTD17, PSENEN, EHD3, DYNC2I2,
CAPN14, BOLA2-SMG1P6, EFEMP2, RNASEH2A, FAM53C, CDC25C, YWHAG, TOMM40L, MRPL42, ZNF324B, STARD10, WRN, PURG, NFATC2, EDEM2, ATP6V0B, WRAP73, TMEM258, FEN1, ADCK1, ZNF524, FIZ1, MRPS23, C8orf76, ZUP1,
PTCD3, POLR1A, AGAP1, SUCO, PRDM15, TAB3, SNAPIN, TLN1, CREB3, CIAO3, UBL3, ABL1, ZNF552, HSBP1, UBAP2, CFDP1, METTL8, DCAF17, TAF8, SH3BGRL2, ZNF891, ZNF10, ZRANB3, R3HDM1, HIP1,
CLPP, BROX, AIDA, HSPB6, ZNF582, NAT1, NPTX1, SCRIB, CHCHD3, ZNF606, ZNF587, RPS3, METTL1, EEF1AKMT3, FARSA, PDE4A, UBA1, AZIN1, NFATC3, ZNF461, SMIM11B, SMIM11, MAP2K6, MATR3, RPS27A,
CLHC1, SFR1, SLX4IP, AKT3, RNF121, LOC100133315, ZSCAN2, SMG5, KBTBD8, CATSPERG, ZNF436, ZDHHC16, EXOSC1, LMBR1, NR1D2, SEPTIN8, DAAM1, EXOSC2, ZNF576, IRGQ, HACD2, PSMB5, WDR81, FDPS, ZNF317,
CCDC9, BORCS7, TXNDC9, EIF5B, ZBTB17, ZNF470, NRDE2, ATE1, CDK19, AMD1, TRAF7, OVCA2, NFATC2IP, TMEM74, HIVEP1, GEMIN6, POLR3F, DZANK1, EIF4EBP1, IPO8, MATCAP2, CAND1, NR1D1, GINS3, SERPINI1
